# DPRX (divergent-paired related homeobox)

Organism: Homo sapiens
Source: ChEA3 tissue library, upper GI
Content: genes co-expressed with the factor in samples of this tissue

Co-expressed genes (300):
TMSB4XP3, KB-1125A3.14, SNRPCP20, VDAC1P13, NUDT19P3, RP11-178C3.7, MTATP6P7, AC078899.4, RP11-547M24.1, RP11-220H4.6, MRPS11P1, DDX3P3, RPS23P3, UBE2HP1, RP3-461P17.6, RP11-760D2.12, CDY7P, HSPD1P14, SOD1P2, PPP6R2P1, RP11-96J19.1, RPL23AP27, RP11-15P13.1, SPDYC, RP11-167P22.5,
RP11-321E2.13, RP11-241I20.4, RP11-510M2.4, RPL9P15, RP11-758I14.2, MTND2P14, RP11-552E4.2, PGAM3P, GRPEL2P3, COTL1P1, XGY1, E2F6P4, GAGE2A, RP11-479G22.7, PIGPP3, ZACNP1, FAM166AP2, NDUFA5P5, MTND4P27, RP11-810H18.1, GS1-594A7.5, LCE1B, OR6N1, ACTR3P3, OR5B1P,
PIGQP1, UBE2V1P8, OR4M1, VPS25P1, RP5-1170D6.1, RP11-59E19.3, CDY12P, CDY13P, RP11-1072N2.4, RP11-48B3.2, EEF1A1P37, CTB-31C7.3, RP11-472F19.1, GLUD1P9, OR10N1P, OR2T5, OR8L1P, CTD-2062O1.1, TAAR9, AC097463.1, C2orf69P4, ARAFP1, RP1-229K20.8, RP11-380N8.6, RP11-793L10.1,
RP11-157B13.13, RP11-157B13.3, AC009947.5, OR13H1, RP11-275O18.1, AC009784.4, AC010492.4, AC103563.5, ARAFP3, CH17-223I5.1, CT47A6, DUSP21, H2BC2P, IGHVII-15-1, IGHVII-43-1D, IGHVIII-13-1, KIR3DP1, KRTAP22-2, MTND4LP11, OR10AF1P, OR4A13P, OR4C15, SNRPGP16, TRBV21OR9-2, TSPY12P,
CYP3A54P, RP11-478B11.2, GCNT1P5, AC006022.4, RP11-107P7.1, RP11-529A4.15, USP9YP20, ZNF736P5Y, RP11-67H24.1, CLUHP2, RPSAP35, OR52X1P, MTND1P30, TRAJ50, IL25, RPS14P7, AE000660.21, RP11-554L12.3, RP4-562D20.2, MTND3P16, RP11-89A16.1, OR52J1P, OR5BL1P, RP11-234P3.2, AC011233.2,
RP11-272M24.2, RP11-50O21.1, TRBV8-1, OR2G2, RPL6P5, CTD-2336O2.4, MAGEA13P, OR10U1P, OR2M2, RP11-362I1.2, RP11-375D13.1, IGHVII-30-1, RP11-589F4.2, RPP40P1, PRAMEF8, OR13C8, OR10G5P, AC006133.7, AC016696.1, ARAFP2, BNIP3P7, BTG4P1, CDY18P, CHMP1AP1, CST2P1,
CTD-2267G17.2, CTD-3073N11.5, DKKL1P1, ELL2P4, GARIN3P1, FEM1AP3, GS1-466O4.2, GS1-466O4.3, HNRNPDLP1, IGKV2OR2-7, IGKV2OR2-7D, IGLCOR22-1, IGLV3-7, KRTAP20-1, KRTAP6-2, MAGEA7P, MED13P1, MLECP1, MRPL50P1, MRPS5P3, MTCYBP20, MTND2P20, OR1M4P, OR2BH1P, OR2T29,
OR4K4P, OR4T1P, OR4X7P, OR5A2, OR5H15, OR5L2, OR5M10, OR5M5P, RBMY3AP, RP11-103C3.2, RP11-108F14.1, RP11-13L2.1, RP11-147B8.2, RP11-244B22.7, RP11-281H11.2, RP11-285A15.1, RP11-309H21.4, RP11-338I24.1, RP11-341A22.1, RP11-366N18.2, RP11-405P11.1, RP11-475F14.1, RP11-500G9.1, RP11-575N15.1, RP11-651H2.1,
RP11-73B8.3, RP11-74M13.3, RP11-782K4.1, RP11-822P1.1, RP3-393B19.1, RPL30P6, S100A7P3, SNRPEP8, SRGNP1, SS18L2P2, ELOCP9, TRAPPC2P10, TRAPPC2P9, TRAV11, TSPY17P, TSPY20P, TSPY23P, VN1R32P, VN1R64P, VN1R65P, WBP1LP5, WI2-88277B6.1, ZNF646P1, AC017019.1, AC069157.1,
BPY2, BPY2B, BPY2C, CYCSP33, DDX43P3, KRTAP19-6, OR4F2P, OR6C69P, PTP4A1P4, RP1-90J4.3, RP11-484M3.5, AC083760.1, RP11-408A13.2, RP11-2G1.2, COPS8P3, OR4E2, TRAV8-7, AC016908.1, RP11-149P14.1, KRTAP8-2P, CTC-369M3.1, RP11-485O14.1, TRAV37, RP11-690C23.3, RP11-498M14.2,
CTD-2564P9.3, RP1-90J4.2, RP11-1113L8.2, CTD-2593A12.2, MTND3P17, TRAJ60, OR51L1, IFNWP15, PGBD4P4, GPR101, RP11-427E4.1, DEFB133, RP3-388N15.2, PRAMEF7, AB019438.66, ABC8-43014700C16.1, ABC9-43961700F1.1, ABHD17AP7, ABHD17AP8, AC002486.3, AC004386.3, AC005042.1, AC005609.2, AC006328.1, AC006335.10,
AC006335.6, AC006366.3, AC006499.9, AC006989.2, AC007064.29, AC007274.5, AC007322.3, AC007322.5, AC007742.3, AC007967.2, AC008622.1, AC008641.1, AC008984.5, AC009121.1, LINC03052, AC009892.2, AC010086.5, AC010141.1, AC010141.4, AC010141.8, AC010518.2, AC010518.3, AC011380.1, AC012005.2, AC012363.1
